Organism: Homo sapiens
Source: miEAA, NPInter mature

microRNAs (21):
hsa-miR-449b-3p hsa-miR-506-3p hsa-miR-4735-5p hsa-miR-449a hsa-miR-18a-3p hsa-miR-34c-5p hsa-miR-381-3p hsa-miR-491-3p hsa-miR-27b-3p hsa-miR-892c-3p hsa-miR-18b-5p hsa-miR-300 hsa-miR-340-5p hsa-miR-29b-2-5p hsa-miR-9-5p hsa-miR-34a-3p hsa-miR-29a-5p hsa-miR-409-5p hsa-miR-335-3p hsa-miR-410-3p hsa-miR-379-3p

microRNA set: NONHSAG038790
